# Hematopoietic cell, Bone marrow

Organism: Mus musculus
Source: CellMarker 2.0
Tissue: Bone marrow
Condition: normal

Marker genes (7):
- Cd44 (CD44 antigen): experiment (PMID 33298886)
- Cd247 (CD247 antigen): experiment (PMID 32286228)
- Kit (Kit proto-oncogene receptor tyrosine kinase): experiment (PMID 26389592)
- Ptprc (protein tyrosine phosphatase receptor type C): experiment (PMID 32286228)
- Spn (sialophorin): experiment (PMID 33298886)
- Itgam (integrin alpha M): experiment (PMID 32286228)
- Cd19 (CD19 antigen): experiment (PMID 32286228)

Cell Ontology: CL:0000988
Papers: Embryonic Hematopoietic Progenitor Cells Reside in Muscle before Bone Marrow Hematopoiesis. PloS one 2015 (PMID 26389592) | Chronic activation of endothelial MAPK disrupts hematopoiesis via NFKB dependent inflammatory stress reversible by SCGF. Nature communications 2020 (PMID 32015345) | Single cell transcriptomics identifies a unique adipose lineage cell population that regulates bone marrow environment. eLife 2020 (PMID 32286228) | Characterization and generation of human definitive multipotent hematopoietic stem/progenitor cells. Cell discovery 2020 (PMID 33298886)
